cilium organization
Sus scrofa, Gene Ontology annotations

A process that is carried out at the cellular level which results in the assembly, arrangement of constituent parts, or disassembly of a cilium, a specialized eukaryotic organelle that consists of a filiform extrusion of the cell surface. Each cilium is bounded by an extrusion of the cytoplasmic membrane, and contains a regular longitudinal array of microtubules, anchored basally in a centriole.

Identifier: GO:0044782
Synonyms: microtubule-based flagellum organization
Parent terms: is a organelle organization; is a plasma membrane bounded cell projection organization
Child terms with annotated genes: ciliary basal body organization (4); intraciliary transport (33); cilium assembly (261); cilium disassembly (5)
Aspect: biological process
Evidence codes: IBA biological aspect of ancestor; IEA electronic annotation

Genes annotated directly (3):
- CATIP (ciliogenesis associated TTC17 interacting protein): involved in, IBA; IEA
- CEP78 (centrosomal protein 78): involved in, IBA; IEA
- TTC17 (tetratricopeptide repeat domain 17): involved in, IBA; IEA

Genes annotated directly: involved in, IEA (5):
TTC29, MARK4, WDR19, RTTN, PRICKLE1

Genes annotated directly: involved in, IBA (10):
- CCDC32 (coiled-coil domain containing 32)
- CFAP126 (cilia and flagella associated protein 126)
- CIMAP3 (ciliary microtubule associated protein 3)
- DRC9 (dynein regulatory complex subunit 9)
- FAM161A (FAM161 centrosomal protein A)
- FAM161B (FAM161 centrosomal protein B)
- KIFAP3 (kinesin associated protein 3)
- LOC100523736 (ciliary microtubule-associated protein 3)
- MNS1 (meiosis specific nuclear structural 1)
- TSGA10IP (testis specific 10 interacting protein)

Further genes annotated to more specific terms (270):
A0A286ZSU5, ABLIM1, ABLIM3, ACADS, ADAMTS20, ADAMTS9, ALPK1, ARL13A, ARL3, ARL6, ARMC12, ARMC9, ARRB1, ASAP1, ATXN10, AURKA, AVIL, B9D1, B9D2, BBIP1, BBOF1, BBS1, BBS10, BBS2, BBS5,
BBS7, BBS9, C2CD3, CC2D2A, CCDC13, CCDC146, CCDC15, CCDC181, CCDC28B, CCDC39, CCDC40, CCDC57, CCDC66, CCNO, CCP110, CDC14B, CEP126, CEP131, CEP162, CEP164, CEP19, CEP20, CEP250, CEP290, CEP41,
CEP70, CEP83, CEP89, CFAP157, CFAP161, CFAP20, CFAP206, CFAP221, CFAP263, CFAP298, CFAP43, CFAP44, CFAP46, CFAP53, CFAP54, CFAP58, CFAP61, CFAP65, CFAP70, CFAP91, CFAP97D1, CIBAR2, CILK1, CPAP, CPLANE1,
CPLANE2, CSNK1D, DAW1, DCDC2, DCLK2, DCTN1, DCX, DISC1, DNAAF1, DNAAF11, DNAAF19, DNAAF2, DNAAF3, DNAAF4, DNAAF5, DNAAF6, DNAH1, DNAH12, DNAH17, DNAH2, DNAH3, DNAH7, DNAI1, DNAI2, DNAI3,
DNAI4, DNAJB13, DNALI1, DNMBP, DRC1, DRC2, DRC4, DRC7, DUSP23, DYNC2I1, DYNC2I2, DYNC2LI1, DYNLT2B, DZIP1, DZIP1L, EHD1, EHD2, EHD3, EHD4, ELMOD1, ELMOD3, ENKD1, FAM149B1, FBF1, FBXW8,
FHDC1, FOXJ1, FUZ, GK2, GORAB, GRK2, GSN, HDAC6, HOATZ, HYLS1, I3LQX1, IFT122, IFT140, IFT172, IFT20, IFT25, IFT27, IFT38, IFT43, IFT46, IFT52, IFT54, IFT56, IFT57, IFT74,
IFT80, IFT81, IFT88, INTU, IQCB1, IQUB, JHY, KCNF1, KCNJ10, KCNQ1, KCTD10, KIAA0586, KIF19, KIF24, KIF27, KIF2A, KIF2B, KIF2C, KIF3A, KIF3B, KIF3C, LCA5, LCA5L, LOC110258506, LRGUK,
LRRC23, LRRC45, LRRC46, LRRC61, MAK, MCIDAS, MEIG1, MICALL1, MKKS, MKS1, NDUFAF2, NEK1, NME7, NME8, NPHP1, NPHP3, NUDCD3, OCRL, ODAD1, ODAD2, ODAD3, ODAD4, PCM1, PFN4, PIBF1,
PIERCE1, PIERCE2, PLA2G3, PLK4, POC1A, POC1B, PTPDC1, PTPN23, RAB17, RAB23, RAB34, RAB8A, RFX2, RFX3, RILP, RP1, RPGRIP1, RPGRIP1L, RRP7A, RSPH4A, RSPH6A, RSPH9, SCLT1, SEPTIN2, SNAP29,
SNX10, SPACA9, SPAG16, SPAG17, SPEF2, SSX2IP, STK36, TBC1D21, TBC1D31, TCTN1, TCTN2, TCTN3, TEKT1, TEKT2, TEKT3, TEKT4, TEKT5, TMEM107, TMEM138, TMEM17, TMEM216, TMEM231, TMEM237, TMEM67, TPGS1,
TRAPPC14, TTC21A, TTC21B, TTC39C, TTC8, TTLL1, TTLL3, TTLL5, TTLL8, TULP3, TXNDC15, UBXN10, USP9X, VDAC3, WDR11, WDR35, WDR44, WDR90, ZMYND10, ZMYND12
